# FOXO1 (forkhead box O1)

Organism: Homo sapiens
Source: TransmiR v3, ChIP-seq

Level 1: binding at a predicted promoter (335):
hsa-mir-6791, hsa-mir-650, hsa-mir-6886, hsa-mir-4650-1, hsa-mir-4503, hsa-mir-1-1, hsa-mir-4734, hsa-mir-4785, hsa-mir-4728, hsa-mir-10392, hsa-mir-10397, hsa-mir-4710, hsa-mir-6782, hsa-mir-4655, hsa-mir-6738, hsa-mir-6859-2, hsa-mir-124-1, hsa-mir-4795, hsa-mir-580, hsa-mir-1184-2, hsa-mir-6728, hsa-mir-10400, hsa-mir-649, hsa-mir-6889, hsa-mir-12126,
hsa-mir-12115, hsa-mir-6131, hsa-mir-4323, hsa-mir-10395, hsa-mir-1302-3, hsa-mir-6823, hsa-mir-7106, hsa-mir-539, hsa-mir-4513, hsa-mir-4452, hsa-mir-504, hsa-mir-938, hsa-mir-5571, hsa-mir-10396b, hsa-mir-630, hsa-mir-655, hsa-mir-12119, hsa-mir-3188, hsa-mir-3150b, hsa-mir-3180-4, hsa-mir-608, hsa-mir-3913-2, hsa-mir-6505, hsa-mir-4696, hsa-mir-619,
hsa-mir-4726, hsa-mir-661, hsa-mir-3921, hsa-mir-4316, hsa-mir-598, hsa-mir-548f-3, hsa-mir-1322, hsa-mir-1234, hsa-mir-4743, hsa-mir-6770-2, hsa-mir-197, hsa-mir-4783, hsa-mir-5188, hsa-mir-4496, hsa-mir-4669, hsa-mir-5191, hsa-mir-4437, hsa-mir-130a, hsa-mir-320e, hsa-mir-4632, hsa-mir-4457, hsa-mir-7112, hsa-mir-7856, hsa-mir-4322, hsa-mir-4796,
hsa-mir-214, hsa-mir-548h-5, hsa-mir-563, hsa-mir-4539, hsa-mir-5703, hsa-mir-25, hsa-mir-3190, hsa-mir-4444-1, hsa-mir-6829, hsa-mir-3159, hsa-mir-4497, hsa-mir-12127, hsa-mir-670, hsa-mir-7704, hsa-mir-7159, hsa-mir-199a-1, hsa-mir-6129, hsa-mir-4487, hsa-mir-3178, hsa-mir-5187, hsa-mir-3198-1, hsa-mir-573, hsa-mir-10401, hsa-mir-4649, hsa-mir-6089-1,
hsa-mir-487b, hsa-mir-6863, hsa-mir-1305, hsa-mir-4435-1, hsa-mir-3648-1, hsa-mir-8076, hsa-mir-5707, hsa-mir-30b, hsa-mir-150, hsa-mir-4451, hsa-mir-3978, hsa-mir-98, hsa-mir-7114, hsa-mir-4301, hsa-mir-3180-1, hsa-mir-153-2, hsa-let-7c, hsa-mir-7846, hsa-mir-4712, hsa-mir-3925, hsa-mir-8075, hsa-mir-4538, hsa-mir-4488, hsa-mir-6724-4, hsa-mir-640,
hsa-mir-6775, hsa-mir-3649, hsa-mir-3671, hsa-mir-6716, hsa-mir-6799, hsa-mir-646, hsa-mir-889, hsa-mir-4315-2, hsa-mir-595, hsa-mir-6861, hsa-mir-568, hsa-mir-3606, hsa-mir-10396a, hsa-mir-1538, hsa-mir-101-2, hsa-mir-4681, hsa-mir-12122, hsa-mir-4746, hsa-mir-6090, hsa-mir-9898, hsa-mir-548h-2, hsa-mir-99a, hsa-mir-596, hsa-mir-663a, hsa-mir-548u,
hsa-mir-4515, hsa-mir-3180-5, hsa-mir-3191, hsa-mir-10394, hsa-mir-7109, hsa-mir-4489, hsa-mir-6744, hsa-mir-4270, hsa-mir-1185-1, hsa-mir-634, hsa-mir-4304, hsa-mir-7152, hsa-mir-3153, hsa-mir-378i, hsa-mir-2392, hsa-mir-182, hsa-mir-129-2, hsa-mir-3663, hsa-mir-4507, hsa-mir-27a, hsa-mir-6083, hsa-mir-6753, hsa-mir-486-1, hsa-mir-1301, hsa-mir-4517,
hsa-mir-1199, hsa-mir-3137, hsa-mir-133a-2, hsa-mir-3945, hsa-mir-6835, hsa-mir-3186, hsa-mir-93, hsa-mir-2276, hsa-mir-8089, hsa-mir-4537, hsa-mir-6724-2, hsa-mir-199a-2, hsa-mir-1302-10, hsa-mir-544a, hsa-mir-548al, hsa-mir-6071, hsa-mir-4289, hsa-mir-4678, hsa-mir-103a-2, hsa-mir-1185-2, hsa-mir-3914-2, hsa-mir-604, hsa-mir-4767, hsa-mir-4784, hsa-mir-125b-1,
hsa-mir-6814, hsa-mir-6529, hsa-mir-3132, hsa-mir-5693, hsa-mir-4737, hsa-mir-4771-2, hsa-mir-4672, hsa-mir-652, hsa-mir-548z, hsa-mir-1284, hsa-mir-8065, hsa-mir-1229, hsa-mir-4759, hsa-mir-8078, hsa-mir-3648-2, hsa-mir-30d, hsa-mir-7-1, hsa-mir-7853, hsa-mir-6830, hsa-mir-2115, hsa-mir-492, hsa-mir-4296, hsa-mir-4505, hsa-mir-3074, hsa-mir-6511a-2,
hsa-mir-6756, hsa-mir-11401, hsa-mir-1289-1, hsa-mir-125b-2, hsa-mir-6787, hsa-mir-4514, hsa-mir-4442, hsa-mir-6737, hsa-mir-5002, hsa-mir-101-1, hsa-mir-4638, hsa-mir-597, hsa-mir-4425, hsa-mir-381, hsa-mir-3180-2, hsa-mir-342, hsa-mir-6815, hsa-mir-3202-2, hsa-mir-4736, hsa-mir-4756, hsa-mir-4441, hsa-mir-625, hsa-mir-6801, hsa-mir-146b, hsa-mir-23a,
hsa-mir-106b, hsa-mir-1184-1, hsa-mir-1290, hsa-mir-92b, hsa-mir-550a-3, hsa-mir-4287, hsa-mir-4465, hsa-mir-24-2, hsa-mir-4797, hsa-mir-3183, hsa-mir-6763, hsa-mir-7-3, hsa-mir-3180-3, hsa-mir-3609, hsa-mir-6724-3, hsa-mir-616, hsa-mir-6746, hsa-mir-126, hsa-mir-5681a, hsa-mir-4999, hsa-mir-100, hsa-mir-612, hsa-mir-7973-1, hsa-mir-1231, hsa-mir-3681,
hsa-mir-6842, hsa-mir-1225, hsa-mir-12128, hsa-mir-142, hsa-mir-3668, hsa-mir-3164, hsa-mir-6825, hsa-mir-6730, hsa-mir-2110, hsa-mir-7976, hsa-let-7a-2, hsa-mir-6796, hsa-mir-6132, hsa-mir-9986, hsa-mir-6797, hsa-mir-4695, hsa-mir-5093, hsa-mir-4268, hsa-mir-10526, hsa-mir-3650, hsa-mir-12114, hsa-mir-4788, hsa-mir-204, hsa-mir-5186, hsa-mir-7850,
hsa-mir-6785, hsa-mir-1245a, hsa-mir-606, hsa-mir-4793, hsa-mir-12118, hsa-mir-1244-1, hsa-mir-1184-3, hsa-mir-1228, hsa-mir-3666, hsa-mir-3661, hsa-mir-6769b, hsa-mir-5696, hsa-mir-1226, hsa-mir-2467, hsa-mir-330, hsa-mir-6724-1, hsa-mir-4754, hsa-mir-639, hsa-mir-3913-1, hsa-mir-8087, hsa-mir-12136, hsa-mir-5787, hsa-mir-1180, hsa-mir-3936, hsa-mir-626,
hsa-mir-4310, hsa-mir-4440, hsa-mir-12124, hsa-mir-548j, hsa-mir-7155, hsa-let-7f-2, hsa-mir-3926-1, hsa-mir-548o, hsa-mir-6080, hsa-mir-4757

Level 2: binding at a promoter supported by high-throughput data (346):
hsa-let-7a-1, hsa-let-7d, hsa-let-7f-1, hsa-let-7g, hsa-let-7i, hsa-mir-107, hsa-mir-1183, hsa-mir-1200, hsa-mir-1233-1, hsa-mir-1233-2, hsa-mir-1248, hsa-mir-1253, hsa-mir-1255a, hsa-mir-1266, hsa-mir-1273d, hsa-mir-1273h, hsa-mir-1278, hsa-mir-128-1, hsa-mir-1285-1, hsa-mir-1292, hsa-mir-1296, hsa-mir-1302-4, hsa-mir-1304, hsa-mir-1306, hsa-mir-1307,
hsa-mir-146a, hsa-mir-151a, hsa-mir-1537, hsa-mir-1539, hsa-mir-15a, hsa-mir-16-1, hsa-mir-17, hsa-mir-185, hsa-mir-18a, hsa-mir-1908, hsa-mir-1909, hsa-mir-191, hsa-mir-1913, hsa-mir-193a, hsa-mir-1976, hsa-mir-19a, hsa-mir-19b-1, hsa-mir-20a, hsa-mir-210, hsa-mir-223, hsa-mir-23b, hsa-mir-24-1, hsa-mir-26a-2, hsa-mir-26b, hsa-mir-27b,
hsa-mir-28, hsa-mir-2861, hsa-mir-29b-2, hsa-mir-29c, hsa-mir-301a, hsa-mir-3064, hsa-mir-3115, hsa-mir-3120, hsa-mir-3121, hsa-mir-3125, hsa-mir-3127, hsa-mir-3128, hsa-mir-3130-2, hsa-mir-3134, hsa-mir-3135a, hsa-mir-3138, hsa-mir-3140, hsa-mir-3142, hsa-mir-3150a, hsa-mir-3155a, hsa-mir-3157, hsa-mir-3158-1, hsa-mir-3162, hsa-mir-3163, hsa-mir-3177,
hsa-mir-3179-1, hsa-mir-3179-4, hsa-mir-3189, hsa-mir-3192, hsa-mir-3198-2, hsa-mir-3202-1, hsa-mir-326, hsa-mir-335, hsa-mir-33a, hsa-mir-3605, hsa-mir-3610, hsa-mir-3611, hsa-mir-3613, hsa-mir-3614, hsa-mir-3618, hsa-mir-3651, hsa-mir-3652, hsa-mir-3654, hsa-mir-3655, hsa-mir-3658, hsa-mir-365b, hsa-mir-3677, hsa-mir-3679, hsa-mir-3680-1, hsa-mir-3684,
hsa-mir-3688-2, hsa-mir-378a, hsa-mir-378d-2, hsa-mir-378e, hsa-mir-378g, hsa-mir-3909, hsa-mir-3916, hsa-mir-3917, hsa-mir-3922, hsa-mir-3939, hsa-mir-3941, hsa-mir-3942, hsa-mir-3944, hsa-mir-3960, hsa-mir-3975, hsa-mir-425, hsa-mir-4293, hsa-mir-4307, hsa-mir-4308, hsa-mir-4420, hsa-mir-4424, hsa-mir-4434, hsa-mir-4436b-2, hsa-mir-4438, hsa-mir-4439,
hsa-mir-4448, hsa-mir-4453, hsa-mir-4459, hsa-mir-4469, hsa-mir-4470, hsa-mir-4479, hsa-mir-4480, hsa-mir-4482, hsa-mir-4485, hsa-mir-4498, hsa-mir-4504, hsa-mir-4506, hsa-mir-4511, hsa-mir-4519, hsa-mir-4523, hsa-mir-4525, hsa-mir-4526, hsa-mir-454, hsa-mir-4633, hsa-mir-4639, hsa-mir-4644, hsa-mir-4648, hsa-mir-4651, hsa-mir-4654, hsa-mir-4657,
hsa-mir-4668, hsa-mir-4677, hsa-mir-4687, hsa-mir-4688, hsa-mir-4700, hsa-mir-4709, hsa-mir-4714, hsa-mir-4720, hsa-mir-4721, hsa-mir-4725, hsa-mir-4727, hsa-mir-4744, hsa-mir-4745, hsa-mir-4749, hsa-mir-4750, hsa-mir-4755, hsa-mir-4761, hsa-mir-4769, hsa-mir-4775, hsa-mir-4777, hsa-mir-4779, hsa-mir-4781, hsa-mir-4782, hsa-mir-4786, hsa-mir-4787,
hsa-mir-4800, hsa-mir-4804, hsa-mir-491, hsa-mir-5000, hsa-mir-5001, hsa-mir-5009, hsa-mir-5010, hsa-mir-5047, hsa-mir-5089, hsa-mir-5091, hsa-mir-5094, hsa-mir-5096, hsa-mir-5190, hsa-mir-5192, hsa-mir-5194, hsa-mir-548ac, hsa-mir-548ar, hsa-mir-548as, hsa-mir-548at, hsa-mir-548aw, hsa-mir-548b, hsa-mir-548c, hsa-mir-548d-1, hsa-mir-548e, hsa-mir-548t,
hsa-mir-550a-1, hsa-mir-550a-2, hsa-mir-555, hsa-mir-556, hsa-mir-558, hsa-mir-5581, hsa-mir-5582, hsa-mir-5585, hsa-mir-562, hsa-mir-569, hsa-mir-5690, hsa-mir-5691, hsa-mir-5702, hsa-mir-578, hsa-mir-581, hsa-mir-582, hsa-mir-583, hsa-mir-584, hsa-mir-586, hsa-mir-591, hsa-mir-600, hsa-mir-601, hsa-mir-603, hsa-mir-6070, hsa-mir-6079,
hsa-mir-6081, hsa-mir-6084, hsa-mir-6125, hsa-mir-613, hsa-mir-614, hsa-mir-6165, hsa-mir-620, hsa-mir-621, hsa-mir-628, hsa-mir-636, hsa-mir-648, hsa-mir-6504, hsa-mir-6511a-1, hsa-mir-6511b-1, hsa-mir-6511b-2, hsa-mir-6512, hsa-mir-6515, hsa-mir-6516, hsa-mir-664b, hsa-mir-671, hsa-mir-6717, hsa-mir-6726, hsa-mir-6731, hsa-mir-6732, hsa-mir-6734,
hsa-mir-6735, hsa-mir-6739, hsa-mir-6740, hsa-mir-6742, hsa-mir-6743, hsa-mir-6745, hsa-mir-6748, hsa-mir-6751, hsa-mir-6758, hsa-mir-6762, hsa-mir-6764, hsa-mir-6766, hsa-mir-6767, hsa-mir-6770-1, hsa-mir-6770-3, hsa-mir-6771, hsa-mir-6772, hsa-mir-6778, hsa-mir-6779, hsa-mir-6780a, hsa-mir-6794, hsa-mir-6798, hsa-mir-6800, hsa-mir-6802, hsa-mir-6803,
hsa-mir-6804, hsa-mir-6806, hsa-mir-6807, hsa-mir-6810, hsa-mir-6818, hsa-mir-6819, hsa-mir-6822, hsa-mir-6826, hsa-mir-6831, hsa-mir-6832, hsa-mir-6836, hsa-mir-6843, hsa-mir-6844, hsa-mir-6846, hsa-mir-6847, hsa-mir-6848, hsa-mir-6849, hsa-mir-6850, hsa-mir-6852, hsa-mir-6853, hsa-mir-6854, hsa-mir-6858, hsa-mir-6859-3, hsa-mir-6862-1, hsa-mir-6862-2,
hsa-mir-6864, hsa-mir-6865, hsa-mir-6869, hsa-mir-6871, hsa-mir-6874, hsa-mir-6876, hsa-mir-6878, hsa-mir-6880, hsa-mir-6881, hsa-mir-6882, hsa-mir-6883, hsa-mir-6894, hsa-mir-6895, hsa-mir-7110, hsa-mir-7111, hsa-mir-7150, hsa-mir-7156, hsa-mir-7161, hsa-mir-760, hsa-mir-762, hsa-mir-765, hsa-mir-7703, hsa-mir-7705, hsa-mir-7706, hsa-mir-7844,
hsa-mir-7848, hsa-mir-7854, hsa-mir-8066, hsa-mir-8077, hsa-mir-8085, hsa-mir-8086, hsa-mir-877, hsa-mir-885, hsa-mir-922, hsa-mir-92a-1, hsa-mir-933, hsa-mir-937, hsa-mir-939, hsa-mir-940, hsa-mir-941-1, hsa-mir-941-2, hsa-mir-941-3, hsa-mir-941-4, hsa-mir-941-5, hsa-mir-942, hsa-mir-943
